Gene list: mitotic cell cycle arrest (GO:0071850)
Species: Danio rerio
Database: FishEnrichr library GO Biological Process GeneRIF
Set type: genes linked to the term through PubMed papers that mention both

Genes (9):
- plk1 (polo-like kinase 1 (Drosophila))
- dmbx1a (diencephalon/mesencephalon homeobox 1a)
- aurka (aurora kinase A)
- kif11 (kinesin family member 11)
- tp53 (tumor protein p53)
- aspm (assembly factor for spindle microtubules)
- map9 (microtubule-associated protein 9)
- fbxo5 (F-box protein 5)
- vsx2 (visual system homeobox 2)
